Organism: Drosophila melanogaster
Source: FlyBase phenotype annotations (phenotypic class, or the anatomical structure affected)

Genes whose perturbation gives this phenotype (7):
- hpo (hippo): hpo<KC203> PMID:16143107
- sev (sevenless): sev<unspecified> PMID:27226322; sev<unspecified> (ectopic) PMID:16525464
- BEAF-32 (Boundary element-associated factor of 32kD): BEAF-32<AB-KO> PMID:27226322; BEAF-32<AB-KO> (somatic clone) PMID:27226322; BEAF-32<NP6377> (somatic clone) PMID:27226322
- wts (warts): wts<P1> PMID:16143107
- ss (spineless): ss<transgene6> PMID:27226322
- melt (melted): melt<Bg4-2-4b> PMID:16143107
- sav (salvador): sav<shrp-1> PMID:16143107

Phenotype: photoreceptor cell R8 of yellow ommatidium
Photoreceptor cell R8 that is part of a yellow ommatidium and expresses Rhodopsin 6 (Wernet and Desplan, 2004). It outputs to TM5c, mostly in layer M3 where it terminates, but also in M1-2 (Karuppudurai et al., 2014) and to Tm20, Mi1, Mi4 and some lamina monopolar neurons of the same column (Takemura et al., 2015). It also outputs onto photoreceptor cell R7 of the same column (Takemura et al., 2008; Takemura et al., 2015), mostly in M3 (Takemura et al., 2008).
Identifier: FBbt:02000003
Synonyms: R8y; yR8
Parent terms: is a photoreceptor cell R8; part of yellow ommatidium
